# accumulated germline cell corpses WBPhenotype:0001180

Organism: Caenorhabditis elegans
Source: WormEnrichr library Phenotypes WormBase 2018
Set type: genes associated with a phenotype

Genes (251):
vps-45 cyk-4 ify-1 nhr-25 pat-10 snx-13 nud-1 rike-1 cyk-7 cct-5 paa-1 dhs-3 tfg-1 snr-6 vha-1 lgc-46 F59H6.3 F35C5.3 atp-4 ced-4 rme-8 T01C3.11 ced-6 rnr-2 acs-1
rad-51 skr-1 thoc-2 snx-17 apx-1 pcn-1 gla-3 etc-1 plk-1 vha-10 xpb-1 nssp-34 hel-1 szy-4 car-1 nhr-112 C56A3.9 scrm-1 txdc-9 apn-1 F10E7.3 vps-41 vps-29 algn-2 ced-1
dyn-1 xnp-1 pod-1 ZK686.3 R186.3 skr-2 C01B9.1 ani-2 gld-3 vha-19 sec-61.A mua-3 npp-7 gld-2 ccm-3 spk-1 trpp-3 snx-1 K06B9.2 akt-1 copd-1 cap-1 vab-15 icd-1 mdt-15
F22G12.3 ced-5 syx-5 snfc-5 atad-3 snr-1 vha-4 vha-13 tpxl-1 ubq-1 R186.8 mrg-1 T07D10.8 nuaf-7 ifg-1 misc-1 gspd-1 cct-6 C14C11.4 let-754 tbx-33 atp-3 perm-1 ZC247.1 ccz-1
rab-5 mfsd-13.2 rad-54.L cogc-2 erfa-3 Y32G9B.1 unc-108 etr-1 egl-38 sly-1 spd-5 pap-1 arp-11 C56A3.10 rbx-1 cct-1 ule-1 sna-3 arg-1 T02H6.11 ran-1 cpl-1 cars-2 tads-1 vps-34
sqst-5 rpn-3 asb-1 rpl-3 hrpr-1 xpd-1 gfat-2 K10F12.6 rpl-4 rnp-4 let-502 vha-9 sec-23 ced-9 bub-1 vps-18 vps-33.1 tat-5 T04A8.7 vps-11 cpb-3 atp-1 ula-1 vab-1 cul-1
vtip-1 rpn-7 nspb-2 piki-1 uba-1 dpy-23 mtm-1 dhc-3 spcs-1 lin-41 syp-4 tomm-40 kin-19 npp-20 snx-6 iff-1 nspb-1 met-2 ubc-12 rpn-2 emc-2 unc-32 cbp-1 mev-1 rpn-1
chc-1 vps-16 rnr-1 daf-2 tbg-1 Y54F10AR.1 cdc-26 lst-4 knl-2 egg-1 ppk-1 dlc-1 let-526 rfl-1 cwf-19L2 nspb-3 clic-1 nspb-5 rnp-9 F21D5.7 oma-1 F26C11.3 F46A8.3 tba-1 T02H6.3
nspb-4 F21D12.2 vps-39 ced-10 apb-1 cct-7 sand-1 vps-26 vha-12 air-1 Y51A2A.4 dut-1 agef-1 gck-1 T05B11.7 efr-3 C36A4.4 epi-1 ned-8 ocrl-1 daf-16 cars-1 C11E4.6 F01G10.9 F40H6.6
rpn-6.1 clec-208 ints-4 rab-14 tpst-2 jph-1 pax-2 apa-2 stim-1 pgm-3 skr-7 rab-7 rmd-1 cgh-1 erm-1 mog-7 wah-1 vha-17 ZC376.8 C56A3.8 sca-1 pat-3 aha-1 Y75B12A.1 W03C9.5
mrps-10
